# SLC4A2

Organism: Homo sapiens
Source: miEAA, miRTarBase mature

microRNAs (50):
- hsa-miR-1205
- hsa-miR-1253
- hsa-miR-1275
- hsa-miR-1296-3p
- hsa-miR-16-5p
- hsa-miR-1909-3p
- hsa-miR-194-3p
- hsa-miR-217-5p
- hsa-miR-3150b-3p
- hsa-miR-330-3p
- hsa-miR-34a-5p
- hsa-miR-34c-5p
- hsa-miR-3926
- hsa-miR-4418
- hsa-miR-4434
- hsa-miR-4447
- hsa-miR-4472
- hsa-miR-449a
- hsa-miR-449b-5p
- hsa-miR-4516
- hsa-miR-4525
- hsa-miR-455-3p
- hsa-miR-4665-5p
- hsa-miR-4688
- hsa-miR-4723-5p
- hsa-miR-4784
- hsa-miR-484
- hsa-miR-486-3p
- hsa-miR-5010-5p
- hsa-miR-509-3-5p
- hsa-miR-509-5p
- hsa-miR-5698
- hsa-miR-5703
- hsa-miR-6132
- hsa-miR-615-3p
- hsa-miR-625-5p
- hsa-miR-6722-3p
- hsa-miR-6743-5p
- hsa-miR-6807-3p
- hsa-miR-6825-5p
- hsa-miR-6835-3p
- hsa-miR-6836-5p
- hsa-miR-6870-5p
- hsa-miR-7106-5p
- hsa-miR-7109-5p
- hsa-miR-7111-5p
- hsa-miR-765
- hsa-miR-8087
- hsa-miR-92a-3p
- hsa-miR-944
